Organism: Saccharomyces cerevisiae S288C
Source: Saccharomyces Genome Database phenotype annotations

Genes whose perturbation gives this phenotype (3):
- ALK1 (protein kinase ALK1): null, classical genetics, alk1 null, but not the alk2 null, suppresses the sensitivity of cells to actin depolymerizing agent  PMID:33585466
- SCD5 (Scd5p): conditional, classical genetics, mild resistance in a halo assay PMID:12181333
- SLA1 (cytoskeletal protein-binding protein SLA1): null, classical genetics, majority of cells contain cortical actin structures in 1 mM, while <5% of control cells contain cort PMID:11950888

Phenotype: resistance to chemicals: increased (latrunculin A)
Parent terms: is a resistance to chemicals: increased
